Organism: Mus musculus
Source: Enrichr library Allen Brain Atlas
Set type: genes expressed above or below the brain average in a brain structure
Resource: http://www.brain-map.org/

Up-regulated or higher (301):
Abcb4, Abo, Ccr10, Actbl2, Actn2, Adcy7, Adh4, Adra2b, Agr3, Aldh1l1, Aldob, Amigo2, Angpt4, Angptl6, Ankk1, Arid1b, Atp13a5, Axin2, Bend6, Bnc2, Brd1, C10ORF107, C10ORF71, C19ORF66, C1ORF162,
C1ORF53, C8ORF76, Cachd1, Calcrl, Catsperb, Cbln2, Cd83, Cdc25c, Cdc7, Cdh13, Cdh24, Cdh5, Cdkl1, Cer1, Chat, Chrm2, Cntln, Col16a1, Cop1, Cpeb2, Crybb3, Cryzl1, Cst8, Cubn, Cxxc4,
Cygb, Cyp17a1, Cyp7a1, Cysltr2, Ddo, Disp1, Disp2, Dnajb7, Dnajc27, Dnajc5b, Dnmt3l, Dpp4, Dzip3, Edem3, Ednra, Efhc1, Egflam, Eif4ebp2, Epha10, Epha8, Ephb1, Ephb3, Errfi1, Exd1, Fam151b,
Fam162b, Fam180a, Farp1, Foxp4, Fxyd3, Gabrr1, Gabrr2, Galnt14, Galntl5, Gjb6, Gli3, Glra3, Gpr33, Gpr55, Gpt2, Gtf3a, Haghl, Haus5, Hdac10, Hmmr, Hoxd9, Hs6st2, Hsf4, Iapp, Icmt,
Ifna4, Ifngr2, Igfals, Igsf3, Il23r, Il33, Invs, Irx2, Kat2b, Kat8, Kcna2, Kcnab3, Kcnd3, Khdrbs2, Kif13a, Kif6, Klf2, Klhl1, Klhl17, Krt81, Lef1, Lims2, Lin28b, Llgl1, Lmf1,
Lrrc19, Lrrc3c, Lrrc61, Lrrtm2, Ltbp3, Ly6g6d, Lypd4, Lypd6b, Lysmd3, Mab21l1, Map2k7, Map4k2, Map4k4, Mastl, Mcm4, Meox1, Hgf, Mill2, Mmp8, Mrc1, Mthfs, Mtus2, Nap1l2, Naxe, Nbas,
Ndc80, Nek3, Neto2, Neurod4, Nkrf, Nol7, Nova1, Npas1, Npnt, Nr1h3, Nr2e1, Nrk, Ocm, Odam, Oplah, Or10p1, OR11A1, OR1S1, Or4n5, Or6n1, OR7C1, Osbpl9, Otop2, Otx2, Pak4,
Pam, Pank2, Pax7, Pcdh18, Pcdhb16, Pcdhga2, Pdcd1, Pdcl2, Pde3a, Pde8a, Pdk3, Pex7, Pfas, Pfkfb1, Pglyrp1, Phactr4, Phf2, Phf7, Phldb2, Pigh, Pigl, Pik3cb, Pip5kl1, Pirb, Pitx2,
Pkib, Plac8l1, Plcb4, Plcxd2, Plek2, Plekhn1, Plk5, Plscr5, Pou4f1, Ppp2r3a, Ppp3r2, Prdm16, Prex2, Prkag3, Prpf4, Prss41, Ptchd3, Ptpmt1, Pum1, Ramp1, Rasgrf2, Rasgrp2, Rasl12, Rcan2, Rfx6,
Rhbdl3, Ripor3, Rnase11, Rnase12, Rnd1, Rnf111, Rpl27, Rxfp2, Sclt1, Sema3f, Sema4d, Sema4g, Sema6a, Sh3pxd2a, Slc12a5, Slc13a3, Slc1a6, Slc25a29, Slc4a1ap, Slc5a12, Slc8a3, SLFN12L, Smarcd3, Spag5, Specc1,
Spo11, Sprr3, Srpk3, Stag2, Stat5a, Taf15, TAS2R16, Tbc1d25, Tcf7l2, Tfap2b, Tgm5, Tigd2, Tiparp, Tlcd2, Tmbim4, Tmem132c, Tmem145, Tmem39a, Tmem94, Tpd52l1, Traf4, Trim10, Trim66, Tssk2, Tst,
Tut4, Txndc8, Ube2e1, Ube2l6, Ubqln2, Vamp1, Vamp4, Vezf1, VN1R4, Vsig10l, Vwa5b2, Vwc2, Wdr73, Wwtr1, Xkr9, Xpnpep2, Yes1, Zfp37, Zfp462, Zfp467, Zic3, ZNF205, ZNF23, ZNF398, ZNF627,
ZNF778

Down-regulated or lower (300):
Gls, Lcmt1, Hook3, C1qtnf7, Zfp148, Myh4, Il4, Sh3bp5l, Lmbrd1, Csrnp2, Acads, Fbxo8, Hinfp, Deptor, Paics, C19ORF25, Kcnv2, Pan3, Eddm3b, Bub1, C16ORF92, Kras, Col19a1, Rpn1, Sorbs2,
Fhad1, Kcnmb4, Rab3b, Nab1, Fdft1, Sdk1, Plod2, Rnf121, Spryd4, Carm1, Slc26a8, Rps19, Stc1, Thop1, Klhl15, Tm6sf1, Jmjd8, Ptgr2, Rps13, Thra, C2ORF88, Yap1, Lyzl1, Prelid3b, B3gnt8,
Slc68a1, Eif6, Pglyrp3, Egr4, Duoxa1, Cyp51, Proc, Aimp2, Gba2, Gcc2, Ybx1, Rala, Dnaja4, C19ORF47, Spata13, Gimap8, Dcdc2a, Tmem9b, Rreb1, Pex5, ACSM2A, Ncstn, Pax6, Tor1a, Mcrs1,
Pnrc2, Lmbr1l, Dhcr7, Tmem39b, Als2, Txn1, Sowaha, Osgin1, Bcorl1, Dnajb11, Ttll3, Eif4a3, Egln2, Crim1, Angpt2, Rabl2, Coq8b, Adi1, Fbxo6, Nfil3, Erlin2, Trmt6, Eif2s1, Prss23, SERPINA1,
Mrps12, Trappc5, Slc41a3, ISY1-RAB43, Proz, C5ORF30, P4ha2, Plbd1, Egfr, C1ORF35, Pcmtd1, Manbal, Ech1, Nuf2, Ramp3, Crb2, C8ORF37, Cdc14b, Tomm6, Oma1, Rin2, Scnn1a, Accs, Ears2, Sinhcaf,
Gask1a, Ap4m1, Abhd2, Diablo, Myo5b, Nsmce1, Eefsec, Cxcl10, Tspan31, Marveld2, Tmem185b, Dhrs11, Dscam, Tspan33, Retreg1, Cln3, Pcdhb14, Slc7a1, Slc25a35, Rnf115, Cass4, Bbs7, Mpnd, Vat1, Mcee,
Mettl6, Gemin4, Ppfia2, Chchd6, Bcl2l2, Mov10, Bag2, Ccn4, Phospho2, C1qtnf6, Top3b, F2, Abhd12b, Dgkg, Dlx1, Abra, Lrrc58, Nmb, Uso1, Smg5, Efhd1, Gpr45, Bhlha15, Hsd3b7, Lmo7,
Acp2, Mrps23, Syt4, Anxa7, Efl1, Dcaf10, Phf23, Emcn, Ttl, Sec63, Rps6kl1, Aldh1l2, Actn4, Fam178b, Trmt5, Vps37c, Tmem79, Clptm1l, Ilkap, Gtf3c5, Hrh1, Entpd5, Ntsr1, Ikzf3, Cdyl2,
Fam162a, Adh7, Crtc2, C14ORF180, Ephx1, Crh, Col9a1, Tpp1, Ankmy2, N4bp2l1, Chchd5, Eno4, Rmnd1, Dera, Lins1, Trh, Mrpl30, Cisd3, Ascc2, Naa16, Glo1, Rnf167, Cdc34, Rundc1, Fam53a,
Fndc3b, Comt, Zfand5, Zfp42, Arl4a, Mms19, Pcdha7, Homer2, Lman2l, Rnpepl1, Fabp3, Mybpc3, Fgd2, Tbck, Ercc3, Nol11, Ucp2, Enox2, Cmpk1, Plxna2, Vash1, Bcr, Nucb2, Hsf2, Agfg2,
Sdc2, Rbp4, Zbed3, Glce, Apoc2, Rcn1, C17ORF70, Cetn2, Pkp2, E2f2, Ufsp1, Bpifb1, Atp11b, Rpl18a, Larp1, Trp53inp1, Stk4, Wbp4, Ryr1, Kmt5c, Fem1a, Lancl2, Nol3, Mepce, C3ORF38,
Il34, Nfu1, Tmem237, Gtf2h2, Zmat5, Srbd1, Slc33a1, Abhd5, Nr2f1, Atg4a, Pcgf6, Cfap263, Itih5, Rnps1, Met, Vps72, Trappc2l, Rgs1, Cox10, Cd8b1, Itgb5, Arf3, UGT1A3, Rassf7, Ndst1

Set: intermediate white layer of SC
